Organism: Homo sapiens
Source: Human Phenotype Ontology gene annotations

Genes with this phenotype in their diseases (5):
- C1R (complement C1r): Periodontal Ehlers-Danlos syndrome (ORPHA:75392, frequent)
- C1S (complement C1s): Periodontal Ehlers-Danlos syndrome (ORPHA:75392, frequent)
- CTSC (cathepsin C): Papillon-Lefevre disease (OMIM:245000); Papillon-Lefèvre syndrome (ORPHA:678, very frequent)
- ELANE (elastase, neutrophil expressed): Cyclic neutropenia (ORPHA:2686, occasional)
- LYST (lysosomal trafficking regulator): Chédiak-Higashi syndrome (ORPHA:167, occasional)

Phenotype: Atrophy of alveolar ridges
Identifier: HP:0006308
Synonyms: Atrophy of alveolar margins; Atrophy of alveolar processes of jaw; Resorption of alveolar margins; Resorption of alveolar processes of jaw; Resorption of alveolar ridges; Shrinking of alveolar ridges
Parent terms: is a Abnormal alveolar ridge morphology
